Organism: Homo sapiens
Source: ChEA3, Enrichr query co-occurrence library
Content: the 300 genes that most often appear with the factor in gene lists submitted for enrichment analysis

Co-occurring genes (298):
PXDN, NCOA3, DDR2, VCAN, TCF7L2, CALD1, SERPINB8, HHAT, DPYSL3, MAP1B, LRIG1, EGR1, NFIB, DPYSL2, TPM1, TNS3, SMIM29, AURKB, BHLHE40, ABCA1, PBX1, MLF2, AHNAK, NEDD4L, DDIT4,
LIMCH1, CELSR1, NFIA, ZFHX3, FAT1, LPP, QKI, ZEB2, JAG1, MACF1, ITM2C, ETS1, FGFR1, SGK1, CTDSP2, ARL4C, PALLD, DST, FN1, THBS1, CRIM1, ANK3, SOX4, ARID5B, ZNF608,
IGF1R, TRAF3, TRIO, METAP2, COL5A1, HOOK1, COL1A1, KLF7, ZMYND8, TRPS1, ATP2B4, SH3PXD2A, LPAR1, SEMA3C, LTBP1, CCND1, SVIL, CHD9, TP53INP1, KLF6, VIM, PDE4D, PMEPA1, CAV1, FSTL1,
ZEB1, PRSS23, BCL6, DLEC1, SPARC, HDAC9, TGFBI, EPHA4, NAV1, ITGB8, ZBTB20, CDH2, NREP, PRNP, CDK6, PTPRM, HOOK2, RAB31, CADM1, PDGFC, APBB2, HIP1, CLIC4, TRIM2, CHD7,
AXL, MARCKS, TBL1XR1, PDE4B, AKAP12, C1D, JARID2, SORBS2, IGFBP5, ZNF462, NUAK1, SYNE1, ENC1, LAMC1, GASK1B, NFIX, FOS, PHLDB2, VEGFA, SETBP1, RAI14, MYOF, CD44, PTPN13, TEAD1,
NR2F2, UTRN, PDPK1, JUN, GJA1, ANXA1, FLNB, ATP9A, TXNIP, SYTL2, COL4A1, SLC7A11, SMAD7, HEG1, PIK3R1, ENAH, COL12A1, DUSP6, PLPPR3, ADGRL2, ZFP36L1, SYNE2, NR3C1, RUNX1T1, AKT3,
SULF2, NBEA, WWTR1, TIMP2, CHD6, FYN, FBN1, MYCBP2, ARHGAP21, CORO1C, LCOR, ARHGAP42, TGFB2, CNN3, ZNF827, NELL2, EGFR, PTK2, AMIGO2, CCN2, BCAT1, GNPDA1, NAV2, POLR1G, SMAD3,
MYLK, ROBO1, ACTA2, TRIB2, MEIS2, AUTS2, NRP1, SLC2A3, PSD3, KCNMA1, SLC38A1, MAP4K4, PTPRF, WEE1, ANXA2, KANK1, FNDC3B, FZD9, PKN1, MYO5A, ZBTB38, GLI3, DTNA, SPATS2L, ANK2,
SERPINH1, MEF2C, PMAIP1, ZFHX4, PRKCSH, FOXN3, FRMD6, ZFP36L2, LIFR, CDH11, KCTD12, ADD3, LAMB1, FRMD4A, RIN2, ASAP1, SLC38A2, ANTXR1, BASP1, BACH2, IRS2, NIBAN1, RGS2, PRDM1, SH3BP4,
CCND2, NFIC, SPOCK1, SAMD4A, ABLIM1, ASPH, MEIS1, VCL, EPB41L2, CELF2, TNC, F2R, CEBPD, SERPINE2, PLCB1, ID3, SORBS1, CXCR4, SOCS2, DAB2, BBX, PTPN14, WSB1, NEDD9, RBFOX2,
COL5A2, IGFBP3, APP, SNAI2, IRS1, MELTF, MN1, FLNA, DOCK4, CAMSAP2, ITGB1, LTBP3, ATXN1, NCOR2, PIGU, PODXL, ACTN1, MYH9, BNC2, TPM4, FBXO32, ITGA6, TANC2, KMT2C, FMNL2,
NRG1, TGFBR2, FOXP1, EDN1, CYP1B1, KCTD15, NFAT5, TCF12, PHLDA1, TIAM1, TLE4, MARCKSL1, RORA, BCL11A, SLC1A3, MICAL2, COL4A2, LGALS1, THBS2, OSBPL3, GRB10, SOX9, BCL9L

Transcription factor: ZNF532 (zinc finger protein 532)
